Kinase: CDC7 (cell division cycle 7)
Organism: Homo sapiens
Source: KEA3, PTMsigDB library
Content: substrates from PTMsigDB

Substrates (10):
- CDC7 (cell division cycle 7)
- CLSPN (claspin)
- DBF4 (DBF4-CDC7 kinase regulatory subunit)
- MCM2 (minichromosome maintenance complex component 2)
- MFAP1 (microfibril associated protein 1)
- NPM1 (nucleophosmin 1)
- NUCLEOLIN (nucleolin multifunctional protein)
- PSIP1 (PC4 and SRSF1 interacting protein 1)
- RAD18 (RAD18 E3 ubiquitin protein ligase)
- TOP2A (DNA topoisomerase II alpha)
